Organism: Homo sapiens
Source: GeneSigDB
Tissue: Mouth
Study organism: Human
Platform: Custom cDNA Array
Source paper: PMID 15517866, Table61

Genes (7):
- EPO (erythropoietin)
- CTSW (cathepsin W)
- CD200 (CD200 molecule)
- CCNC (cyclin C)
- LAT (linker for activation of T cells)
- SUMO1 (small ubiquitin like modifier 1)
- IFNGR1 (interferon gamma receptor 1)

Signature: Mouth_Ruutu04_7genes
Table VI. Genes down-regulated at least 5-fold during culturing from passage 10 to passage 53 in both UT-SCC 37 and 54B cell lines.
